microtubule plus-end
Drosophila melanogaster, FlyBase phenotype annotations (phenotypic class, or the anatomical structure affected)

Genes whose perturbation gives this phenotype (3):
- msps (mini spindles): msps<A> (embryonic stage) PMID:34228717
- tau (tau): tau<KO> (embryonic stage) PMID:34228717
- Eb1 (Eb1): Eb1<04524> (embryonic stage) PMID:34228717
